myotonic dystrophy type 1
Rattus norvegicus, Alliance of Genome Resources disease annotations

A myotonic disease that is characterized by progressive muscle wasting and weakness affecting the distal skeletal and smooth muscles of lower legs, hands, neck, and face along with myotonia and cataracts and has material basis in the autosomal dominant inheritance of the DMPK gene containing an expansion of a CTG trinucleotide repeat in the non-coding region.

Identifier: DOID:11722
Synonyms: congenital myotonic dystrophies; congenital myotonic dystrophy; DM; DM1; dystrophia myotonica; dystrophia myotonica 1
Parent terms: is a myotonic disease; is a Nervous System Heredodegenerative Disorders
Child terms with annotated genes: Axenfeld-Rieger syndrome type 1 (2)
Evidence codes: IEA electronic annotation

Associated genes (14):
- Mbnl1 (muscleblind-like splicing regulator 1): implicated via orthology, IEA based on mbl (Dme)
- Acta1 (actin, alpha 1, skeletal muscle): implicated via orthology, IEA based on ACTA1 (Hsa)
- Celf6 (CUGBP, Elav-like family member 6): implicated via orthology, IEA based on bru3 (Dme)
- Celf1 (CUGBP, Elav-like family member 1): implicated via orthology, IEA based on CELF1 (Hsa)
- Celf5 (CUGBP, Elav-like family member 5): implicated via orthology, IEA based on bru3 (Dme)
- Mbnl3 (muscleblind-like splicing regulator 3): implicated via orthology, IEA based on mbl (Dme)
- Celf4 (CUGBP, Elav-like family member 4): implicated via orthology, IEA based on bru3 (Dme)
- Ldb3 (LIM domain binding 3): marker via orthology, IEA based on LDB3 (Hsa)
- Celf3 (CUGBP, Elav-like family member 3): implicated via orthology, IEA based on bru3 (Dme)
- Mbnl2 (muscleblind-like splicing regulator 2): implicated via orthology, IEA based on mbl (Dme)
- Six4 (SIX homeobox 4): implicated via orthology, IEA based on unc-39 (Cel)
- Rbfox2 (RNA binding fox-1 homolog 2): marker via orthology, IEA based on RBFOX2 (Hsa)
- Dmpk (DM1 protein kinase): implicated via orthology, IEA based on DMPK (Hsa), Dmpk (Mmu)
- Six5 (SIX homeobox 5): implicated via orthology, IEA based on unc-39 (Cel)

Further genes annotated to more specific terms (2):
Hmgn2, Pitx2
